Organism: Homo sapiens
Source: Enrichr library ProteomicsDB 2020
Set type: proteins with high abundance in a cell line or tissue by mass spectrometry
Resource: https://www.proteomicsdb.org/

Genes (380):
FASN, SENP6, SKP1, XRCC6, NUDT2, FEM1B, PPP1R14B, XIRP2, FBXO11, POP7, PRKDC, BLOC1S2, NARS1, BARD1, PLP2, CMTM7, CFL2, TRERF1, UBQLN1, ACOT13, GPD2, RBP1, CHCHD2, INTS1, ATP6V1A,
SEC11A, IFT20, DNLZ, TRAPPC6A, HSPA9, PIGT, JUP, UBE2A, C15orf40, TXNL4B, NELFA, NUDCD2, FUBP1, PFDN2, POLE3, ME1, STMN1, STK39, MAU2, GAN, HRNR, KRT14, CNPY2, ARHGAP39, KLC1,
DSTN, ACADVL, MT-ATP6, SLC3A2, APRT, POLE, RPL23, SNX9, CFL1, SIK2, GLMN, RHOT1, FXR1, CD9, HYPK, PDCD6, FLG2, FABP5, RBBP5, ARL6IP1, PLXNA2, PREP, UBL4A, PAK4, ESRP1,
CRCP, PDE12, AP1S3, SNX2, POP5, LMNA, PHF21A, FAM117B, AHDC1, DSG1, TTLL12, CBFA2T2, LMNB1, ISYNA1, NDUFA12, CLDN4, UBE2V1, COTL1, TMEM223, LRRC47, ARF4, CARHSP1, MIPEP, NCDN, NDUFAF3,
ALG13, SLC1A5, PDE6D, BTF3, ITGB8, TMEM259, DYNC1H1, TOMM22, CTNNBL1, AKAP12, CTPS2, KRT1, CTPS1, CANX, RANGAP1, DSC1, RGL2, TRIM25, STIP1, SRSF11, REEP5, ARL2, RELA, RBP7, SLC7A1,
PLS1, CRABP2, DUSP23, PFDN5, MAN2C1, DCTPP1, INTS9, PRMT3, ACP1, FRA10AC1, KDELR1, LATS1, PABPC1, WDR1, FAM162A, RPUSD2, LSM4, PRMT5, ELOB, MPP7, GAA, ADAT1, KDM6A, RMI1, LSM1,
GUF1, SNX3, NDUFB11, USP40, HECTD1, COPZ1, PPIH, EML2, SLC38A2, PFDN4, NDUFB6, MAPKAP1, OGFOD1, MAN1A1, TTC21B, EPC1, TXNDC12, SNAPIN, KDELR3, OSTC, ATAD3A, FAT1, FARSB, TRAP1, LYST,
TMEM147, KARS1, PYGM, ASF1B, CSPP1, TOMM70, TRIP10, TOMM20, FYCO1, HSPA8, BCOR, PARN, TBC1D8B, DYM, ARPC5, COX4I1, REEP6, POR, KRT10, ANXA6, TIMCC, AGPS, LTA4H, ARAP2, EIF3D,
FUBP3, ABCD3, GMPS, MANF, EIF4B, HAUS5, PLS3, TNFAIP2, NUP85, GNPAT, ATIC, PAPSS1, MANSC1, MCMBP, XPNPEP1, TNRC6C, PDIA4, CYB5B, SRP68, MYL6, TGM3, SHOC2, TKT, RBM3, KRT5,
EIF1AX, ZBTB2, FIS1, CCT6B, ARPC4, MT-CO2, AIFM1, ISG15, SUMO1, TBC1D15, POMP, ID1, YTHDF2, POLI, UBE2N, KLC2, ABCE1, IGF2R, LAMTOR1, STMN2, UBE2V2, MGST1, ATP5F1D, BRI3BP, HSPA12A,
KRT9, TMEM70, SEPTIN9, DBR1, CLPX, RPN1, CASZ1, NRBP1, CCDC50, HSF1, RARS1, POLR2H, TRIM32, PPP2R5D, PHLDA2, CTNND1, ARPC5L, AKAP8L, STARD13, DCD, EIF5A, NELFB, INPP5F, ORMDL2, C9orf43,
KRT2, TRAPPC6B, PVR, PGM2, CKAP4, TIMM17A, CD81, UBE2L3, KRT78, ASMTL, LETM1, DUT, ACBD3, COLGALT1, SREBF2, KRT16, PKP1, CLDN7, RHOT2, ACSL5, TPCN1, CPSF6, MRFAP1, TPBG, TBX3,
FBXO21, NME3, METTL3, MTO1, PRDX5, SNRPD3, NDEL1, PPIL4, EVI5, RAB40C, YTHDF3, RPA1, NUDCD1, PTRH2, TFAP2C, SELENOO, SOD1, AGTRAP, DEPDC7, LMNB2, TCF25, PDZD11, MSH5, FCER1G, NME1,
SUMO2, GMFB, PPIA, PDLIM5, PRKCSH, EVPL, REST, SNX14, SCARB1, CROCC, TNRC18, RDX, RAD18, SRP72, RAP2C, NME2, EIF2A, PDRG1, RNPEP, GCLC, PLEC, GBE1, PTMS, UBE2D3, PTPN11,
TRMT1, KRT6A, SCFD1, RPP25L, RMI2, KIFBP, LARP6, FANCG, EZR, POLE4, SHANK2, NPLOC4, NPTN, NDUFA13, NAA50, LMTK2, USP39, TAB3, PPIF, HACL2, PHF12, GTF2IRD1, TMEM214, MAGOHB, KIF16B,
NENF, MRPL12, SSR4, MIX23, FAAP100

Gene set: Colon HTC-116 BTO:0001109 P003205
